Organism: Candida albicans SC5314
Source: Candida Genome Database phenotype annotations

Genes whose perturbation gives this phenotype (1):
- RFX2 (Rfx2p): null, homozygous diploid, classical genetics PMID:19252121

Phenotype: resistance to chemicals: normal (streptonigrin)
Parent terms: is a resistance to chemicals: normal
